# Lindane

Organism: Homo sapiens
Source: Harmonizome dataset CTD Gene-Chemical Interactions
Set type: chemical
Association: gene-chemical associations by manual literature curation
Measurement: association by literature curation

Genes (92):
- CYP2E1 (cytochrome P450 family 2 subfamily E member 1)
- UGT1A1 (UDP glucuronosyltransferase family 1 member A1)
- CDKN1A (cyclin dependent kinase inhibitor 1A)
- GABRB2 (gamma-aminobutyric acid type A receptor subunit beta2)
- BCL2L1 (BCL2 like 1)
- CYP19A1 (cytochrome P450 family 19 subfamily A member 1)
- IL5 (interleukin 5)
- FASN (fatty acid synthase)
- RXRB (retinoid X receptor beta)
- MAPK8 (mitogen-activated protein kinase 8)
- LHCGR (luteinizing hormone/choriogonadotropin receptor)
- GABRR1 (gamma-aminobutyric acid type A receptor subunit rho1)
- RAF1 (Raf-1 proto-oncogene, serine/threonine kinase)
- HSD3B1 (hydroxy-delta-5-steroid dehydrogenase, 3 beta- and steroid delta-isomerase 1)
- GABRB3 (gamma-aminobutyric acid type A receptor subunit beta3)
- HSPA1A (heat shock protein family A (Hsp70) member 1A)
- CYP2B6 (cytochrome P450 family 2 subfamily B member 6)
- BAX (BCL2 associated X, apoptosis regulator)
- BCL2 (BCL2 apoptosis regulator)
- CYP3A7 (cytochrome P450 family 3 subfamily A member 7)
- PTGS2 (prostaglandin-endoperoxide synthase 2)
- JUN (Jun proto-oncogene, AP-1 transcription factor subunit)
- CYP3A4 (cytochrome P450 family 3 subfamily A member 4)
- ODC1 (ornithine decarboxylase 1)
- MPO (myeloperoxidase)
- GABRA6 (gamma-aminobutyric acid type A receptor subunit alpha6)
- NR1I2 (nuclear receptor subfamily 1 group I member 2)
- CASP9 (caspase 9)
- FASLG (Fas ligand)
- CYP1A1 (cytochrome P450 family 1 subfamily A member 1)
- GLRA3 (glycine receptor alpha 3)
- MAP2K1 (mitogen-activated protein kinase kinase 1)
- ARSA (arylsulfatase A)
- TP53 (tumor protein p53)
- MAP2K2 (mitogen-activated protein kinase kinase 2)
- GABRB1 (gamma-aminobutyric acid type A receptor subunit beta1)
- TNF (tumor necrosis factor)
- ACLY (ATP citrate lyase)
- GJA1 (gap junction protein alpha 1)
- SI (sucrase-isomaltase)
- GABRA1 (gamma-aminobutyric acid type A receptor subunit alpha1)
- LDHB (lactate dehydrogenase B)
- CAT (catalase)
- GPT (glutamic--pyruvic transaminase)
- RELA (RELA proto-oncogene, NF-kB subunit)
- FOS (Fos proto-oncogene, AP-1 transcription factor subunit)
- ESR2 (estrogen receptor 2)
- PGD (phosphogluconate dehydrogenase)
- BECN1 (beclin 1)
- TGFB1 (transforming growth factor beta 1)
- G6PD (glucose-6-phosphate dehydrogenase)
- STAR (steroidogenic acute regulatory protein)
- HSD17B1 (hydroxysteroid 17-beta dehydrogenase 1)
- CYP1A2 (cytochrome P450 family 1 subfamily A member 2)
- NOS2 (nitric oxide synthase 2)
- CASP3 (caspase 3)
- PGR (progesterone receptor)
- CYP11A1 (cytochrome P450 family 11 subfamily A member 1)
- MAPK3 (mitogen-activated protein kinase 3)
- CNP (2',3'-cyclic nucleotide 3' phosphodiesterase)
- VIP (vasoactive intestinal peptide)
- GABRA2 (gamma-aminobutyric acid type A receptor subunit alpha2)
- CLU (clusterin)
- GLRA2 (glycine receptor alpha 2)
- MBP (myelin basic protein)
- GUSB (glucuronidase beta)
- IL1A (interleukin 1 alpha)
- GABRG2 (gamma-aminobutyric acid type A receptor subunit gamma2)
- HBG2 (hemoglobin subunit gamma 2)
- CASP7 (caspase 7)
- ESR1 (estrogen receptor 1)
- SORD (sorbitol dehydrogenase)
- ALPL (alkaline phosphatase, biomineralization associated)
- GGT1 (gamma-glutamyltransferase 1)
- GSR (glutathione-disulfide reductase)
- MAPK9 (mitogen-activated protein kinase 9)
- FSHB (follicle stimulating hormone subunit beta)
- BDNF (brain derived neurotrophic factor)
- CDIPT (CDP-diacylglycerol--inositol 3-phosphatidyltransferase)
- LDHA (lactate dehydrogenase A)
- NFKB1 (nuclear factor kappa B subunit 1)
- BCHE (butyrylcholinesterase)
- SHBG (sex hormone binding globulin)
- IFNG (interferon gamma)
- MAPK1 (mitogen-activated protein kinase 1)
- GLRA1 (glycine receptor alpha 1)
- AR (androgen receptor)
- ACHE (acetylcholinesterase (Yt blood group))
- FAS (Fas cell surface death receptor)
- TJP1 (tight junction protein 1)
- SLC22A1 (solute carrier family 22 member 1)
- RARA (retinoic acid receptor alpha)

Link: http://ctdbase.org/detail.go?type=chem&acc=D001556
